microRNA set: Padi2
Species: Mus musculus
Database: miEAA, miRTarBase mature

microRNAs (30):
mmu-miR-1188-5p, mmu-miR-1264-3p, mmu-miR-140-5p, mmu-miR-15a-5p, mmu-miR-185-5p, mmu-miR-1964-5p, mmu-miR-24-3p, mmu-miR-297b-3p, mmu-miR-3092-3p, mmu-miR-3106-5p, mmu-miR-324-3p, mmu-miR-340-5p, mmu-miR-3473a, mmu-miR-3473b, mmu-miR-466a-3p, mmu-miR-466d-3p, mmu-miR-466e-3p, mmu-miR-466l-3p, mmu-miR-466n-3p, mmu-miR-467g, mmu-miR-5114, mmu-miR-546, mmu-miR-666-3p, mmu-miR-669f-3p, mmu-miR-669m-3p,
mmu-miR-741-3p, mmu-miR-7b-5p, mmu-miR-876-3p, mmu-miR-882, mmu-miR-9-5p
